# larval segmental nerve branch SNa of A1-7

Organism: Drosophila melanogaster
Source: FlyBase phenotype annotations (phenotypic class, or the anatomical structure affected)

Dorsally directed branch of segmental nerve of larval A1-7 that exits the ventral nerve cord through the segmental nerve root. It innervates the external lateral transverse and oblique muscles and carries axons of sensillum vc5 (also known as vp5) and lch1.

Genes whose perturbation gives this phenotype (20):
- EndoGI (Endonuclease G inhibitor): EndoGI<cwk> PMID:21055464
- Gyc76C (Guanylyl cyclase at 76C): Gyc76C<KG03723ex173> (embryonic stage) PMID:24284209
- Ptp52F (Protein tyrosine phosphatase 52F): Ptp52F<EP> PMID:17560973
- fog (folded gastrulation): fog<4> PMID:17560973
- Sema1a (Semaphorin 1a): Sema1a<k13702> (embryonic stage) PMID:23028146
- kermit (kermit): kermit<ex31> (embryonic stage) PMID:24284209
- cta (concertina): cta<5> PMID:17560973
- vari (varicose): vari<327> (embryonic stage) PMID:28894005
- trol (terribly reduced optic lobes): trol<null> (embryonic stage) PMID:23028146; trol<8> (embryonic stage) PMID:23028146
- 14-3-3epsilon (14-3-3epsilon): 14-3-3ε<18A2> PMID:22500634; 14-3-3ε<j2B10> PMID:22500634
- trn (tartan): trn<28.4> PMID:18817735; trn<S064117> PMID:18817735
- Mmp1 (Matrix metalloproteinase 1): Mmp1<Q112stop> PMID:18045838
- PlexB (Plexin B): PlexB<KG00878> (embryonic stage) PMID:23028146; PlexB<KG00878> (embryonic stage) PMID:27637927; PlexB<KG00878> PMID:16672342
- frac (faulty attraction): frac<Δ1> (embryonic stage) PMID:21471368; frac<Δ2> (embryonic stage) PMID:21471368
- NT1 (Neurotrophin 1): NT1<41> PMID:19018662
- N (Notch): N<l1N-ts1> (heat sensitive) PMID:21246649
- pbl (pebble): pbl<09645> PMID:23177958; pbl<KG07669> PMID:23177958
- Mmp2 (Matrix metalloproteinase 2): Mmp2<W307stop> PMID:18045838
- cher (cheerio): cher<1> (embryonic stage) PMID:28894005; cher<EPSΔ5> (embryonic stage) PMID:28894005
- Cdk5alpha (Cdk5 activator-like protein): Cdk5α<5D> PMID:17368005; Cdk5α<20C> PMID:17368005

Identifier: FBbt:00007328
Synonyms: SNa
Parent terms: is a larval abdominal nerve; part of larval abdominal segmental nerve
